# lorazepam

Organism: Homo sapiens
Source: DSigDB
Evidence: text mining of abstracts

Genes named with it (129):
- ABCA1 (ATP binding cassette subfamily A member 1): PMID 22556124, 22437006, 21685244, 19727814, 19782747, 23816956
- ACKR5 (atypical chemokine receptor 5): PMID 24993819, 24993819, 21685244, 19884117, 23816956, 23816956
- AGO1 (argonaute RISC component 1): PMID 24092744, 24092744, 21181531, 22940249, 24267452, 22053081
- AGO3 (argonaute RISC catalytic component 3): PMID 21179579, 20980675, 22099305, 22099305, 23141543, 21878547
- AKR1B1 (aldo-keto reductase family 1 member B): PMID 23948400, 24432615, 22556124, 24705864, 20099997
- APRT (adenine phosphoribosyltransferase): PMID 19879852, 20504934, 21873433, 21545095, 24814604
- ATM (ATM serine/threonine kinase): PMID 22096476, 23824539, 20101220, 23557734, 22189673
- ATP8A2 (ATPase phospholipid transporting 8A2): PMID 20622131, 23048040, 23017540, 23409044, 23333242, 21943397
- AURKB (aurora kinase B): PMID 24704821, 20018615, 20971928, 22117966, 22117966, 23408619
- AURKC (aurora kinase C): PMID 24040909, 22248814, 24929619, 21364537, 19727814
- BCL2 (BCL2 apoptosis regulator): PMID 20451494, 22164966, 23271435, 24674464, 20466628, 23931896
- BCL2L1 (BCL2 like 1): PMID 21799645, 24022932, 23073659, 24641804, 22848731, 23722468
- BMP4 (bone morphogenetic protein 4): PMID 22049690, 23035653, 24806485, 21743293, 24573607
- BSG (basigin (Ok blood group)): PMID 21745000, 21165561, 19286191, 19286191, 24742570, 23828593
- CASP3 (caspase 3): PMID 24289185, 24515840, 21321992, 21325824, 21455217, 21641815
- CASP8 (caspase 8): PMID 22691345, 21348775, 23482758, 24641804, 24238523, 20105337
- CASP9 (caspase 9): PMID 24289185, 21455217, 22613969, 21442237, 21518486, 23221504
- CBL (Cbl proto-oncogene): PMID 23548631, 21743293, 21543456, 22434705, 24925061, 24925061
- CBX8 (chromobox 8): PMID 23224938, 22643056, 20949559, 22612256, 23739676, 21636851
- CCN2 (cellular communication network factor 2): PMID 19783648, 24703458, 21054972, 20653770, 24315959, 24239602
- CCNB1 (cyclin B1): PMID 20620182, 21348775, 22053081, 22053081, 20105337
- CD4 (CD4 molecule): PMID 23929902, 22240256, 21435585, 24470908, 24836425, 22421944
- CD44 (CD44 molecule (IN blood group)): PMID 22190409, 20416163, 21659548, 21659548, 23739676, 24519909
- CD8A (CD8 subunit alpha): PMID 20404101, 21435585, 20948443, 22421944, 23924658, 21091910
- CDCA7L (cell division cycle associated 7 like): PMID 20404101, 20075392, 21685244, 23466567, 23466567
- CDH2 (cadherin 2): PMID 23621216, 20362688, 24719190, 22711031, 22998183, 24035721
- CDK2 (cyclin dependent kinase 2): PMID 20956459, 22434705, 21958871, 24870804, 20093382
- CDK6 (cyclin dependent kinase 6): PMID 22169551, 23948297, 22892762, 23077401, 23077401
- CDKN2A (cyclin dependent kinase inhibitor 2A): PMID 20376899, 24307508, 22610480, 22004417, 24728135, 23948297
- CDT1 (chromatin licensing and DNA replication factor 1): PMID 24561194, 24768047, 20731437, 21112086, 21112086, 23098446
- COX8C (cytochrome c oxidase subunit 8C): PMID 23628071, 23628071, 24652680, 24718658, 22434705
- CSH1 (chorionic somatomammotropin hormone 1): PMID 23414475, 21851637, 24743128, 20188178, 22096249, 20442873
- CXCL12 (C-X-C motif chemokine ligand 12): PMID 20955346, 23744460, 24094005, 23526587, 23874624
- CXXC1 (CXXC finger protein 1): PMID 20533303, 21650048, 22028303, 21743293, 23630254, 22809510
- CYCS (cytochrome c, somatic): PMID 22086608, 21455217, 24399197, 19921477, 21958871, 22848731
- CYGB (cytoglobin): PMID 24379363, 21919983, 23127185, 22303909, 20080160, 22145708
- CYREN (cell cycle regulator of NHEJ): PMID 25053913, 19730928, 23507045, 22913876, 24125463, 23032125
- DAND5 (DAN domain BMP antagonist family member 5): PMID 23345412, 21945853, 21636851, 24519909, 22745243
- DDR2 (discoidin domain receptor tyrosine kinase 2): PMID 20152814, 23345412, 21555331, 21373307, 24329908, 24289137
- DEFA1 (defensin alpha 1): PMID 22395460, 20139222, 23141543, 24068954, 24068954, 24289137
- DHFR (dihydrofolate reductase): PMID 23984516, 19816791, 23829765, 23482445, 24925061
- DNMT1 (DNA methyltransferase 1): PMID 23760956, 20404320, 22167392, 22167392, 24061576, 19946145
- EBF1 (EBF transcription factor 1): PMID 20971928, 23997984, 23997984, 20359360, 20359360
- ECT (centralopathic epilepsy): PMID 20804808, 22914636, 24459371, 23095594, 24416611, 20123920
- EDN1 (endothelin 1): PMID 20949559, 20086041, 20086041, 22903134, 22903134
- EGF (epidermal growth factor): PMID 21196525, 22934489, 24445042, 24623015, 22668508, 22668508
- EGFR (epidermal growth factor receptor): PMID 21083371, 20064265, 22207523, 20035999, 23588221, 23840737
- ELF3 (E74 like ETS transcription factor 3): PMID 24613049, 20152814, 24405019, 21512144, 22232078, 21641815
- EP300 (EP300 lysine acetyltransferase): PMID 21670388, 22496815, 22215809, 21810609, 24743731
- ERBB2 (erb-b2 receptor tyrosine kinase 2): PMID 22390037, 22467215, 22207523, 22901226, 23725225, 24623015
- ESR1 (estrogen receptor 1): PMID 24586797, 24287037, 23608653, 21447808, 24283290, 23506684
- EZH2 (enhancer of zeste 2 polycomb repressive complex 2 subunit): PMID 21270667, 23494175, 23967231, 24068583, 22661705, 24107828
- FGF13 (fibroblast growth factor 13): PMID 24329908, 24329908, 21777817, 23035653, 22644326
- GINS1 (GINS complex subunit 1): PMID 21052094, 21477291, 21477291, 22644804, 23725225
- GLI2 (GLI family zinc finger 2): PMID 22771375, 22117966, 21562054, 20562908, 22851751
- HDAC2 (histone deacetylase 2): PMID 20388229, 19716451, 21450817, 23628827, 22570599, 22570599
- HP (haptoglobin): PMID 23079702, 23359753, 23359753, 22760257, 22760257
- HPD (4-hydroxyphenylpyruvate dioxygenase): PMID 22939618, 22939618, 24388755, 23602829, 23178124, 23178124
- HTT (huntingtin): PMID 21971427, 24978638, 24646433, 23116281, 23887934, 23062450
- IFNA1 (interferon alpha 1): PMID 22879830, 19923223, 24369297, 21091910, 24480984
- IFNA17 (interferon alpha 17): PMID 25069442, 24470908, 21535893, 20473322, 21524657
- IFNG (interferon gamma): PMID 23482755, 19923223, 21703019, 23800120, 20101247
- IGFBP1 (insulin like growth factor binding protein 1): PMID 23036864, 23349896, 20104430, 23694817, 23694817, 22073238
- IL10 (interleukin 10): PMID 20018615, 20573280, 23661988, 22685311, 21911153, 23924658
- IL27 (interleukin 27): PMID 23388330, 24369297, 24369297, 20937352, 20937352, 20937352
- IL3 (interleukin 3): PMID 20412529, 21199732, 22317895, 22135724, 20596030, 23874624
- IL4 (interleukin 4): PMID 23490416, 24124746, 22080920, 22080920, 21091910
- IL6 (interleukin 6): PMID 23065670, 21199732, 24550390, 20385973, 20618976, 23408619
- INS (insulin): PMID 22451343, 22913841, 20082152, 20973695, 21721546, 22528219
- IRF6 (interferon regulatory factor 6): PMID 22376254, 20066559, 24550390, 22293597, 21562054, 19898960
- ISYNA1 (inositol-3-phosphate synthase 1): PMID 24477906, 21111791, 21111791, 21111791, 21510893, 21228905
- KCNJ3 (potassium inwardly rectifying channel subfamily J member 3): PMID 24096582, 24096582, 24096582, 24096582, 24096582
- KDM1A (lysine demethylase 1A): PMID 21450817, 23628827, 20798038, 22052379, 20876123, 22847005
- MAPK3 (mitogen-activated protein kinase 3): PMID 24053380, 21274965, 21871105, 24162780, 20075392, 24315959
- MCL1 (MCL1 apoptosis regulator, BCL2 family member): PMID 21807040, 22096249, 24022932, 23998576, 23449477
- MIR21 (microRNA 21): PMID 20167875, 21807040, 23735656, 21685938, 21471222
- MMP2 (matrix metallopeptidase 2): PMID 24461475, 23621950, 22998183, 22207523, 24820786, 20596657
- MMP9 (matrix metallopeptidase 9): PMID 23076139, 22301282, 22207523, 24820786, 20596657, 23456538
- MYC (MYC proto-oncogene, bHLH transcription factor): PMID 21879731, 20073085, 20466628, 22545141, 22317895, 22169551
- NELFCD (negative elongation factor complex member C/D): PMID 23490416, 20682854, 22421944, 19923223, 23924658, 24369297
- NFKB1 (nuclear factor kappa B subunit 1): PMID 20167875, 20354842, 21703019, 20504934, 20302775, 20516118
- NFKB2 (nuclear factor kappa B subunit 2): PMID 24588766, 24152492, 22197458, 23049798, 20101247
- NLK (nemo like kinase): PMID 23983589, 24606425, 24606425, 24606425, 24606425, 23874624
- NONO (non-POU domain containing octamer binding): PMID 23707248, 23707248, 21871105, 21871105, 24858535, 24999295
- NSG1 (neuronal vesicle trafficking associated 1): PMID 24052475, 20956459, 24344016, 24626771, 24283290, 22266186
- OPTN (optineurin): PMID 22641052, 20167052, 22643056, 23445878, 21945853, 22642593
- PAK3 (p21 (RAC1) activated kinase 3): PMID 23980510, 21447808, 19798702, 21062975, 22472464
- PARP2 (poly(ADP-ribose) polymerase 2): PMID 24022932, 21455217, 21641815, 22870247, 23588221, 24606425
- PAX3 (paired box 3): PMID 21054972, 24913024, 23533663, 24870804, 23722468
- PCNA (proliferating cell nuclear antigen): PMID 21895408, 23874301, 20596657, 21062975, 24283290, 22521786
- PDX1 (pancreatic and duodenal homeobox 1): PMID 24457987, 24457987, 20973695, 22528219, 20034025, 23874228
- PHETA1 (PH domain containing endocytic trafficking adaptor 1): PMID 24727196, 21288118, 24606605, 21109770, 22917661, 21703019
- PITX2 (paired like homeodomain 2): PMID 22474603, 21851637, 24068583, 22357617, 23277203, 23277203
- PIWIL1 (piwi like RNA-mediated gene silencing 1): PMID 22020973, 23143246, 21925389, 23829526, 22555593, 21908513
- PNPLA3 (patatin like domain 3, 1-acylglycerol-3-phosphate O-acyltransferase): PMID 23548631, 21998402, 21543456, 24404592, 24814604
- POLD4 (DNA polymerase delta 4, accessory subunit): PMID 21159776, 22556124, 22437006, 22135724, 22028303, 21725601
- POTEF (POTE ankyrin domain family member F): PMID 20414976, 21952051, 20044781, 20044781, 23526587, 19884117
- PPARG (peroxisome proliferator activated receptor gamma): PMID 23358650, 24986368, 21692203, 20047302, 21945853, 20955346
- PRDX2 (peroxiredoxin 2): PMID 21684267, 21625461, 23484808, 23638200, 23468839, 21124780
- PTEN (phosphatase and tensin homolog): PMID 22685401, 22294662, 20878123, 24140453, 21445973, 21471222
- PTK2B (protein tyrosine kinase 2 beta): PMID 22387880, 23333242, 21984198, 22408005, 22434705, 20093382
- REST (RE1 silencing transcription factor): PMID 21450817, 23628827, 22052379, 22668508, 20876123
- RHO (rhodopsin): PMID 23516339, 21334323, 19539627, 21692203, 21268285, 20082152
- RNASEH2A (ribonuclease H2 subunit A): PMID 20202170, 21296766, 22870247, 23828593, 23717692, 20101247
- ROS1 (ROS proto-oncogene 1, receptor tyrosine kinase): PMID 20414976, 22676624, 24051449, 24858535, 22848731, 24435707
- RUNX3 (RUNX family transcription factor 3): PMID 24836425, 24042352, 24042352, 24475196, 21091910
- SCARNA5 (small Cajal body-specific RNA 5): PMID 21879731, 22569122, 25020033, 23593320, 20093382
- SETD2 (SET domain containing 2, histone lysine methyltransferase): PMID 22383663, 22196409, 24035721, 22135724, 24641416, 20525878
- SLC22A3 (solute carrier family 22 member 3): PMID 23762465, 24475251, 20073085, 21262766, 20930529, 22545141
- SLC25A20 (solute carrier family 25 member 20): PMID 21586726, 20041262, 23985803, 21718174, 20736308
- SLC6A3 (solute carrier family 6 member 3): PMID 23027657, 21895721, 22264199, 20627472, 23553148, 22145708
- SNAI1 (snail family transcriptional repressor 1): PMID 22725653, 20887892, 20857179, 24061576, 20012301, 23077401
- SOX2 (SRY-box transcription factor 2): PMID 20388229, 22545141, 23262101, 23872478, 22847005, 23473982
- STAT3 (signal transducer and activator of transcription 3): PMID 21750714, 21223686, 21740845, 21740845, 21799645, 23426819
- STXBP1 (syntaxin binding protein 1): PMID 20703504, 20858519, 20858519, 22488726, 22831762, 24587486
- TCOF1 (treacle ribosome biogenesis factor 1): PMID 23921425, 23921425, 24460895, 22108635, 24044647, 23933993
- TENM1 (teneurin transmembrane protein 1): PMID 24035721, 19286191, 24498219, 23851611, 24475196
- TIMM8A (translocase of inner mitochondrial membrane 8A): PMID 21745000, 23098446, 22313682, 21871105, 22781116, 21650048
- TLR4 (toll like receptor 4): PMID 24144314, 20618976, 20618976, 22197458, 22197458, 23816956
- TLR7 (toll like receptor 7): PMID 23294713, 23294713, 20125126, 20948443, 20948443
- TNF (tumor necrosis factor): PMID 21337501, 20573280, 22641052, 21477291, 23523387, 23329662
- TNFRSF10B (TNF receptor superfamily member 10b): PMID 23796794, 20354842, 20354842, 21556770, 20562908, 24658029
- TNRC6A (trinucleotide repeat containing adaptor 6A): PMID 19841879, 23172285, 23209154, 23123195, 24388755, 22117217
- TP53 (tumor protein p53): PMID 19914385, 20466628, 22383663, 21403899, 23591196, 21567102
- TRAPPC9 (trafficking protein particle complex subunit 9): PMID 23154467, 20217551, 22048024, 20385973, 22135724, 20075392
- TSC1 (TSC complex subunit 1): PMID 22515449, 20704826, 23414475, 22121872, 20139036, 20514360
- TYR (tyrosinase): PMID 20646433, 23073288, 23073288, 22208405, 23007519
- VCAM1 (vascular cell adhesion molecule 1): PMID 24162780, 24162780, 23266453, 23593320, 23593320
- VEGFA (vascular endothelial growth factor A): PMID 21789714, 21627341, 24924897, 21904456, 21761115, 24613049
